acid sphingomyelinase deficiency
Homo sapiens, GenCC gene-disease validity submissions

Identifier: MONDO:0100464

Genes (1):
- SMPD1 (sphingomyelin phosphodiesterase 1): definitive (autosomal recessive, ClinGen) PMID:1618760 PMID:1840600; definitive (autosomal recessive, Natera)
